T cell receptor V(D)J recombination
Danio rerio, ZFIN single-gene phenotypes, by affected structure or process

The process in which T cell receptor V, D, and J, or V and J gene segments, depending on the specific locus, are recombined within a single locus utilizing the conserved heptamer and nonomer recombination signal sequences (RSS).

Identifier: GO:0033153
Synonyms: T cell receptor V(D)J joining; T-cell receptor V(D)J recombination; TCR V(D)J recombination
Parent terms: is a somatic recombination of T cell receptor gene segments; is a V(D)J recombination
Aspect: biological process

Genes whose perturbation gives this phenotype (2):
- prkdc (protein kinase, DNA-activated, catalytic subunit): (arrested) prkdc<yu27/yu27> (AB) ZDB-PUB-160828-5
- rag2 (recombination activating gene 2): (disrupted) rag2<fb101/fb101> (AB) ZDB-PUB-140722-20
